alprostadil
Homo sapiens, DSigDB

Evidence: text mining of abstracts

Genes named with it (11):
- ALB (albumin): PMID 20464745, 22384928, 22410055, 22704412, 22704412, 24144760
- VEGFA (vascular endothelial growth factor A): PMID 24480503, 21332345, 23570600, 24146100, 20219142
- WDTC1 (WD and tetratricopeptide repeats 1): PMID 22652599, 20595015, 21158496, 23844259, 22385219, 23143668
- MMP9 (matrix metallopeptidase 9): PMID 22309388, 21898865, 23253706, 23253706, 23183906, 24210000
- ACKR5 (atypical chemokine receptor 5): PMID 22691208, 22691208, 22691208, 21661420, 24315932
- VASP (vasodilator stimulated phosphoprotein): PMID 22652599, 21158496, 24122441, 23143668, 22216296, 24258486
- TNF (tumor necrosis factor): PMID 21200096, 20555427, 20006690, 23688794, 21898865, 19404685
- DDR2 (discoidin domain receptor tyrosine kinase 2): PMID 21428461, 23311962, 20157304, 21789097, 20648854, 22970890
- PDE5A (phosphodiesterase 5A): PMID 24369066, 24451166, 24286550, 23347325, 23343170, 23170913
- PTGER4 (prostaglandin E receptor 4): PMID 23735735, 19729212, 23142807, 20219142, 24713141, 20100359
- F9 (coagulation factor IX): PMID 21945819, 23667880, 20819640, 24100445, 22504514, 24395495
